# familial hyperinsulinemic hypoglycemia 5

Organism: Danio rerio
Source: Alliance of Genome Resources disease annotations
Evidence codes: IEA electronic annotation

A hyperinsulinemic hypoglycemia characterized by autosomal dominant inheritance of postprandial hypoglycemia, fasting hyperinsulinemia, and an elevated serum insulin-to-C peptide ratio that has material basis in mutation in the INSR gene on chromosome 19p13.

Associated genes (2):
- insrb (insulin receptor b): implicated via orthology, IEA based on INSR (Hsa)
- insra (insulin receptor a): implicated via orthology, IEA based on INSR (Hsa)

Identifier: DOID:0070220
Synonyms: HHF5; hyperinsulinemic hypoglycemia due to INSR deficiency; hyperinsulinemic hypoglycemia due to insulin receptor deficiency; hyperinsulinism due to INSR deficiency
Parent terms: is a autosomal dominant disease; is a hyperinsulinemic hypoglycemia
